Organism: Homo sapiens
Source: GenCC gene-disease validity submissions

Genes (1):
- SPTSSA (serine palmitoyltransferase small subunit A): limited (unknown, Labcorp Genetics (formerly Invitae)) PMID:36718090; limited (autosomal recessive, PanelApp Australia) PMID:36718090

Disease: spastic paraplegia 90B, autosomal recessive
Identifier: MONDO:0957309
